GO term: negative regulation of long-term synaptic potentiation
Species: Homo sapiens
Database: Gene Ontology annotations
Description: Any process that stops, prevents or reduces the frequency, rate or extent of long-term synaptic potentiation.
Identifier: GO:1900272
Synonyms: down regulation of long-term synaptic potentiation; down-regulation of long-term synaptic potentiation; downregulation of long-term synaptic potentiation
Parent terms: is a negative regulation of biological process; is a regulation of long-term synaptic potentiation
Regulates: negatively regulates long-term synaptic potentiation
Aspect: biological process
Evidence codes: IBA biological aspect of ancestor; IDA direct assay; IEA electronic annotation; IGI genetic interaction; ISS sequence or structural similarity; NAS non-traceable author statement; TAS traceable author statement

Genes annotated directly (9):
- TYROBP (transmembrane immune signaling adaptor TYROBP): involved in, ISS (occurs in hippocampal formation; occurs in Schaffer collateral - CA1 synapse; occurs in microglial cell); IEA
- PRNP (prion protein (Kanno blood group)): involved in, IEA
- APP (amyloid beta precursor protein): involved in, IGI with AGER (occurs in CA1 stratum radiatum; happens during late adult stage) PMID:15457210; IGI with UniProtKB:Q61391 (occurs in dentate gyrus of hippocampal formation; occurs in CA1 field of hippocampus) PMID:16636059; IDA PMID:18568035; IGI with ComplexPortal:CPX-1134 (occurs in CA1 field of hippocampus) PMID:19118188; 2 more
- ADORA1 (adenosine A1 receptor): involved in, IEA
- EPHA4 (EPH receptor A4): involved in, ISS (occurs in CA1 field of hippocampus); IEA
- APOE (apolipoprotein E): involved in, IDA (occurs in dentate gyrus of hippocampal formation) PMID:16273551
- ABL1 (ABL proto-oncogene 1, non-receptor tyrosine kinase): involved in, ISS (occurs in CA1 field of hippocampus); IEA
- MIR30B (microRNA 30b): involved in, ISS
- AGER (advanced glycosylation end-product specific receptor): involved in, IGI with APP (occurs in CA1 stratum radiatum) PMID:15457210; ISS (occurs in entorhinal cortex; part of response to amyloid-beta); IBA; IEA

Genes annotated directly: involved in, ISS; IEA (4):
PTN, FAM107A, C22orf39, FXR1

Complexes and other annotated entities (6):
- Amyloid-beta protein 40 complex: involved in, IDA PMID:18568035
- Amyloid-beta protein 40 oligomeric complex: involved in, NAS PMID:19242475
- Amyloid-beta protein 40/42 complex: involved in, IDA (occurs in hippocampal formation) PMID:18568035; IDA PMID:18568035
- Amyloid-beta protein 40/42 oligomeric complex: involved in, NAS PMID:19242475
- Amyloid-beta protein 42 complex: involved in, IDA (occurs in hippocampal formation) PMID:18568035; IDA (occurs in dentate gyrus granule cell) PMID:21113149; IDA (occurs in hippocampal formation) PMID:21593310; IDA PMID:21593310
- Amyloid-beta protein 42 oligomeric complex: involved in, NAS (occurs in entorhinal cortex) PMID:18367618; TAS (regulates learning or memory; occurs in hippocampal formation) PMID:18367618; IGI with APP (occurs in CA1 field of hippocampus) PMID:19118188; NAS PMID:19242475; 2 more
